transforming growth factor beta ligand-receptor complex
Macaca mulatta, Gene Ontology annotations

A protein complex that is formed by the association of a TGF-beta dimeric ligand with 2 molecules of each receptor molecule, TGF-beta type I receptor and TGF-beta type II receptor. The receptor molecules may form homo- or heterodimers but only once bound by the ligand.

Identifier: GO:0070021
Synonyms: TGF-beta ligand-receptor complex; TGFb ligand-receptor complex; TGFbeta ligand-receptor complex
Parent terms: is a plasma membrane signaling receptor complex; is a serine/threonine protein kinase complex
Aspect: cellular component
Evidence codes: IEA electronic annotation

Genes annotated directly (2):
- TGFBR1 (transforming growth factor beta receptor 1): part of, IEA
- TGFBR2 (transforming growth factor beta receptor 2): part of, IEA
